12411319-Table2
Homo sapiens, Harmonizome dataset GeneSigDB Published Gene Signatures

Study: PMID:12411319
Link: http://genesigdb.org/genesigdb/signaturedetail.jsp?signatureId=12411319-Table2
Set type: PubMedID
Association: gene-PubMedID associations by PubMedID of publication reporting gene signature
Measurement: association by data aggregation

Genes (51):
- ANXA2 (annexin A2)
- ATF3 (activating transcription factor 3)
- CAPNS1 (calpain small subunit 1)
- CCL18 (C-C motif chemokine ligand 18)
- CCND1 (cyclin D1)
- CDK2AP2 (cyclin dependent kinase 2 associated protein 2)
- CDKN1A (cyclin dependent kinase inhibitor 1A)
- CKAP4 (cytoskeleton associated protein 4)
- COIL (coilin)
- DLEC1 (DLEC1 cilia and flagella associated protein)
- DLK1 (delta like non-canonical Notch ligand 1)
- DNM2 (dynamin 2)
- DUSP14 (dual specificity phosphatase 14)
- FERMT2 (FERM domain containing kindlin 2)
- GDF15 (growth differentiation factor 15)
- GNA15 (G protein subunit alpha 15)
- GPRC5A (G protein-coupled receptor class C group 5 member A)
- H4C15 (H4 clustered histone 15)
- HRAS (HRas proto-oncogene, GTPase)
- HSPA4 (heat shock protein family A (Hsp70) member 4)
- IER3 (immediate early response 3)
- IL1RAP (interleukin 1 receptor accessory protein)
- ILF3 (interleukin enhancer binding factor 3)
- KRT8 (keratin 8)
- LEFTY1 (left-right determination factor 1)
- LTK (leukocyte receptor tyrosine kinase)
- MAGEA3 (MAGE family member A3)
- MAGEA4 (MAGE family member A4)
- MAGEA6 (MAGE family member A6)
- MALL (mal, T cell differentiation protein like)
- MEOX1 (mesenchyme homeobox 1)
- MSX1 (msh homeobox 1)
- POU5F1 (POU class 5 homeobox 1)
- PRKCB (protein kinase C beta)
- PSMD11 (proteasome 26S subunit, non-ATPase 11)
- PSMD13 (proteasome 26S subunit, non-ATPase 13)
- PSMD8 (proteasome 26S subunit, non-ATPase 8)
- PTPN7 (protein tyrosine phosphatase non-receptor type 7)
- PTPRS (protein tyrosine phosphatase receptor type S)
- RUNX1 (RUNX family transcription factor 1)
- SFN (stratifin)
- STIP1 (stress induced phosphoprotein 1)
- TBR1 (T-box brain transcription factor 1)
- TFAP2C (transcription factor AP-2 gamma)
- TOB2 (transducer of ERBB2, 2)
- TRAF6 (TNF receptor associated factor 6)
- TSPAN1 (tetraspanin 1)
- TUBB2A (tubulin beta 2A class IIa)
- UBE2M (ubiquitin conjugating enzyme E2 M)
- ZMYM3 (zinc finger MYM-type containing 3)
- ZNF136 (zinc finger protein 136)
